Disease: mitochondrial myopathy and ataxia
Species: Homo sapiens
Database: Alliance of Genome Resources disease annotations
Description: A mitochondrial DNA depletion syndrome characterized by cerebellar ataxia, congenital muscle involvement with histologic findings ranging from myopathic to dystrophic, and pigmentary retinopathy that has material basis in homozygous or compound heterozygous mutation in the MSTO1 gene on chromosome 1q22.
Identifier: DOID:0070750
Synonyms: mitochondrial myopathy-cerebellar ataxia-pigmentary retinopathy syndrome; MMYAT; MSTO1-related condition; MSTO1-related disorder
Parent terms: is a autosomal recessive disease; is a cerebellar ataxia; is a mitochondrial DNA depletion syndrome; is a mitochondrial myopathy
Evidence codes: IAGP association of genotype and phenotype

Associated genes (1):
- MSTO1 (misato mitochondrial distribution and morphology regulator 1): implicated, IAGP
